brachycephaly, trichomegaly, and developmental delay
Rattus norvegicus, Rat Genome Database disease ontology annotations

A syndrome characterized by brachycephaly, trichomegaly, and developmental delay, without anemia, that has material basis in heterozygous mutation in the RPS23 gene on chromosome 5q14.

Identifier: DOID:0070415
Synonyms: BTDD; Macinnes syndrome; MCINS
Parent terms: is a autosomal dominant disease; is a intellectual disability; is a syndrome; is a craniosynostosis; is a hair disease; is a Facies; is a Developmental Disabilities
Evidence codes: ISO sequence orthology

Genes annotated directly (1):
- Rps23 (ribosomal protein S23): ISO from OMIM; ISO from ClinVar PMID:25741868
